Compounds and their targets, Probes & Drugs
Organism: Homo sapiens
Each line gives the genes, then the name.

EDNRA (antagonist; biochemical pActivity 8.4); EDNRB (antagonist; biochemical pActivity 8.4) -> TAK 044
EDNRA (antagonist; biochemical pActivity 8.5) -> [3H]BQ123
EDNRA (antagonist; biochemical pActivity 8.85) -> SB234551
EDNRA (antagonist; biochemical pActivity 8.85) -> diosuxentan
EDNRA (antagonist; biochemical pActivity 9.05) -> [125I]PD151242
EDNRA (antagonist; biochemical pActivity 9.2) -> [3H]S0139
EDNRA (antagonist; biochemical pActivity 9.6) -> PD164333
EDNRA (antagonist; cellular pActivity 8.67); EDNRB (antagonist; cellular pActivity 8.32) -> FELOPRENTAN
EDNRA (antagonist; drug target) -> NEBENTAN
EDNRA (biochemical pActivity 10.47) -> J-104132
EDNRA (biochemical pActivity 5.1; cellular pActivity 6.21) -> PD241319
EDNRA (biochemical pActivity 5.25; cellular pActivity 5.37); EDNRB (antagonist; biochemical pActivity 8.1; cellular pActivity 8.72) -> A-192621
EDNRA (biochemical pActivity 5.33; cellular pActivity 6.11) -> PD241548
EDNRA (biochemical pActivity 5.41); EDNRB (biochemical pActivity 5.36) -> PD142893
EDNRA (biochemical pActivity 5.42); EDNRB (biochemical pActivity 5.77) -> PD188692
EDNRA (biochemical pActivity 5.58); EDNRB (biochemical pActivity 5.77) -> PD188694
EDNRA (biochemical pActivity 6.58; cellular pActivity 5.94) -> SULFATROXAZOLE
EDNRA (biochemical pActivity 7.35); EDNRB (biochemical pActivity 9.68) -> PD128778
EDNRA (biochemical pActivity 7.5) -> PD243287
EDNRA (biochemical pActivity 8.1) -> PD-145065
EDNRA (biochemical pActivity 8.33); EDNRB (biochemical pActivity 5.77) -> BMS-187308
EDNRA (biochemical pActivity 8.7); EDNRB (biochemical pActivity 10.4) -> ENDOTHELIN 3
EDNRA (biochemical pActivity 8.78); EDNRB (biochemical pActivity 8.92) -> PD129350
EDNRA (biochemical pActivity 8.82); EDNRB (biochemical pActivity 6.82) -> ENRASENTAN
EDNRA (biochemical pActivity 9.62); EDNRB (biochemical pActivity 6.89) -> TAK 044
EDNRA (biochemical pActivity 9.85; cellular pActivity 9.7); EDNRB (biochemical pActivity 9.7; cellular pActivity 10.06) -> ENDOTHELIN
EDNRA (cellular pActivity 4.52) -> phenosulfazole
EDNRA (cellular pActivity 4.58) -> Ro 47-8634
EDNRA (cellular pActivity 4.89); FOLP (inhibitor; drug target) -> Acetyl sulfisoxazole
EDNRA (cellular pActivity 5.0); EDNRB (cellular pActivity 6.21) -> PD119530
EDNRA (cellular pActivity 5.02); EDNRB (cellular pActivity 4.89) -> Bhg-F-N-Y-Y-W
EDNRA (cellular pActivity 5.17); EDNRB (antagonist; biochemical pActivity 7.2; cellular pActivity 7.16) -> Ro 46-8443
EDNRA (cellular pActivity 5.54); EDNRB (cellular pActivity 6.85) -> PD119528
EDNRA (cellular pActivity 7.52); EDNRB (cellular pActivity 7.3) -> PD 159020
EDNRA (cellular pActivity 8.39) -> PD128552
EDNRA (cellular pActivity 9.3) -> FANDOSENTAN
EDNRA (inhibitor) -> PD005914
EDNRB (agonist; biochemical pActivity 9.3) -> IRL-1620
EDNRB (agonist; biochemical pActivity 9.7) -> BQ 3020
EDNRB (agonist; biochemical pActivity 9.7) -> PD079027
